Organism: Rattus norvegicus
Source: miEAA, miRWalk GO mature

microRNAs (3):
- rno-miR-124-3p
- rno-miR-29b-3p
- rno-miR-34a-5p

microRNA set: GO0001708 cell fate specification
